# cholesterol biosynthesis III (via desmosterol)

Organism: Mus musculus
Source: MouseCyc, ConsensusPathDB

Genes (11):
Sqle, Ebp, Tm7sf2, Hsd17b7, Fdft1, Msmo1, Dhcr7, Lss, Sc5d, Nsdhl, Cyp51
